HSFY2 (heat shock transcription factor Y-linked 2)
Homo sapiens, ChEA3, ARCHS4 co-expression library

Content: the 300 genes whose expression follows the factor's most closely across public RNA-seq samples

Co-expressed genes (300):
HSFY1, AKAP4, CABS1, SPATA31D5P, SPATA31D3, SPATA31D1, GARIN6, TRIM42, PPP1R2C, GARIN3, KIF2B, SPATA31C2, DUSP21, CCDC54, TXNDC2, TSSK2, SPATA31A3, SPATA31A1, SPATA31F1, TPPP2, TBC1D28, GTF2IP12, RNF151, PRM2, SPANXN5,
PRR30, SPZ1, CTAGE1, ODF1, HMGB4, CCDC196, SPATA31A5, TMCO5B, UBQLNL, SPATA3, SMCP, LELP1, GOLGA6D, FSCB, SRRM5, GOLGA6B, CDY2A, PDSS1P2, ACSBG2, ADAM6, GTSF1L, GARIN1B, CDY1, OR2H1, TBC1D3F,
PRM1, SPATA31C1, TNP1, GOLGA6A, BOD1L2, XKRY, PRYP4, BPY2, BPY2B, BPY2C, GARIN5B, FAM187B, MS4A14, TBC1D3P1, BPIFA3, UBQLN3, RNASEH1P2, NUP210P1, SPATA31F2P, DNAJB8, H2BW1, OR7E156P, TSSK6, TBL1YP1, XKRYP7,
OR7E104P, LRTM3, HOMER2P2, PRSS37, TCP11, TSSK1B, SPPL2C, TBC1D3G, GTF2IP20, GOLGA6L10, CALR3, NSUN4, ACTRT2, IQCF6, VN1R32P, TBC1D3B, TBC1D3P2, CST8, GOLGA6L7, GOLGA6L2, LRRIQ4, LRRC37A6P, OR11K1P, PRYP3, TPD52L3,
ZCCHC13, H1-7, ACTL7B, GOLGA6L22, CFAP144P1, PGK2, PRM3, FBXO39, GOLGA6L5P, SUN5, NCOR1P1, RGS22, FNDC8, ADIG, PRNT, MROH5, RNASE11, HSFY1P1, NPIPB6, CPAP, SPATA32, GOLGA6L3P, TRMT5, NPIPB7, PAGE3,
CIMAP1D, TMEM178A, TBC1D26, FAM186A, CCDC188, ACTRT1, GIGYF2, CAPZA3, DRICH1, EVX2, AKAP3, TMEM191C, HOMER2P1, TMEM31, PCSK4, GOLGA6L6, GARIN2, GOLGA8T, AXDND1, SPATA31A6, LRRC37A9P, UBL4B, ETNK2, SMKR1, RNF148,
GARIN4, ARL2BPP3, NPIPB4, GOLGA2P6, MESP1, CCDC185, DCLK1, SPANXN1, TSPAN16, FUNDC2P2, GOLGA8F, CLK2P1, IQCF2, GOLGA6C, POLR1HASP, LRRC37A12P, SPATA31E1, CCDC187, FAM238B, SLC67A1-AS, SLC35G6, CSNK1G2P1, LRRC37A11P, RGPD3, PRSS58,
TMEM191A, AGAP13P, ST6GALNAC2, HSPA1L, CCDC63, RAD21L1, TEX38, SPATA31F3, EIF4BP8, CIMIP4, ELOA2, STPG3, SUMO1P1, FAM153A, CFTRP3, UBE2DNL, ZP3RP, LRRC37A3, SH3GL3, SNAP25, H1-9P, MARCHF10, DAZ4, ERICH2, ZIM2,
AARS1P1, TTLL8, GOLGA8G, SLFNL1, FAM153CP, CATSPER4, SPATA19, ANKRD30BP3, SPATA12, SSMEM1, ACTL7A, SLC25A1P3, TEKT5, GOLGA6L17P, ZDHHC19, TOX4P1, SPATC1, CABYR, AKNAD1, GAS2L1P2, SPMAP2L, ACTL9, ZPBP, AP1S2P1, ARGFX,
LINC01347, RNF32, DNAJB3P, EVX1, OR7E101P, TTLL6, GRIN2A, CTTNBP2, TDH, KLHL10, DNAAF3, HCN4, NEFHP1, HLA-F, SSUH2, SPACA4, LMNTD2, TBC1D3H, DNAJC4, RPL31P57, ABT1P1, PFN3, KRT33A, NPIPB15, LRRC52,
GOLGA8K, IRGC, CATSPER3, ALMS1, MYH7B, OR5E1P, RHEBP2, VN1R2, BOLA3P1, ANKRD53, RGPD8, NCOR1P2, CBY2, AP2A1, AKAP1, USP6, TSKS, SATL1, OR6X1, SOX30, ETDB, MEIOC, LOXHD1, GTF2IP2, LRRC37A17P,
SIGLECL1, CCER1, TP53TG3HP, CYLC2, HNRNPLP2, GARIN1A, PIWIL1, RTP5, CTAGE6, SPDYE10, GOLGA6L4, TMEM191B, IL1RAPL2, ASPDH, PROCA1, AFG1L, FAM90A1, PPM1J, CEP152, GOLGA8O, LTV1, SPEM1, DBIL5P, TBL1Y, MROH7
